GO term: fungal-type cell wall (1->3)-beta-D-glucan biosynthetic process
Species: Candida dubliniensis CD36
Database: Gene Ontology annotations
Description: The chemical reactions and pathways resulting in the formation of (1->3)-beta-D-glucans, compounds composed of glucose residues linked by (1->3)-beta-D-glucosidic bonds, found in fungal cell walls.
Identifier: GO:0071970
Synonyms: fungal-type cell wall 1,3-beta-D-glucan biosynthetic process; fungal-type cell wall 1,3-beta-glucan anabolism; fungal-type cell wall 1,3-beta-glucan biosynthesis; fungal-type cell wall 1,3-beta-glucan formation; fungal-type cell wall 1,3-beta-glucan synthesis; fungal-type cell wall beta-1,3-glucan anabolism
Parent terms: is a cell wall (1->3)-beta-D-glucan biosynthetic process; is a fungal-type cell wall beta-glucan biosynthetic process; is a fungal-type cell wall (1->3)-beta-D-glucan metabolic process
Aspect: biological process
Evidence codes: IEA electronic annotation

Genes annotated directly (3):
- PHR2 (1,3-beta-glucanosyltransferase): acts upstream of or within, IEA
- GSC1 (1,3-beta-glucan synthase): acts upstream of or within, IEA
- PGA4 (1,3-beta-glucanosyltransferase): acts upstream of or within, IEA
